Sagiyama virus: curated Gene Ontology annotations
Source: UniProt-GOA
Evidence codes: ISS sequence or structural similarity

host cell Golgi apparatus (cellular component, GO:0044177)
- Q9JGK8 (Structural polyprotein): located in, ISS

host cell cytoplasm (cellular component, GO:0030430)
- Q9JGK8: located in, ISS
- Q9JGL0 (Polyprotein P1234): located in, ISS

host cell cytoplasmic vesicle membrane (cellular component, GO:0044162)
- Q9JGL0: located in, ISS

host cell endoplasmic reticulum (cellular component, GO:0044165)
- Q9JGK8: located in, ISS

host cell nucleus (cellular component, GO:0042025)
- Q9JGK8: located in, ISS
- Q9JGL0: located in, ISS

host cell plasma membrane (cellular component, GO:0020002)
- Q9JGK8: located in, ISS
- Q9JGL0: located in, ISS

virion membrane (cellular component, GO:0055036)
- Q9JGK8: located in, ISS

ATP hydrolysis activity (molecular function, GO:0016887)
- Q9JGL0: enables, ISS

mRNA 5'-triphosphate monophosphatase activity (molecular function, GO:0140818)
- Q9JGL0: enables, ISS

poly(A) RNA polymerase activity (molecular function, GO:1990817)
- Q9JGL0: enables, ISS

ribonucleoside triphosphate phosphatase activity (molecular function, GO:0017111)
- Q9JGL0: enables, ISS

symbiont-mediated suppression of host toll-like receptor signaling pathway (biological process, GO:0039722)
- Q9JGK8: involved in, ISS
